GOBP_EPITHELIAL_TO_MESENCHYMAL_TRANSITION_INVOLVED_IN_ENDOCARDIAL_CUSHION_FORMATION
Homo sapiens, MSigDB 2026.2.Hs, GO biological process

epithelial to mesenchymal transition involved in endocardial cushion formation

Exact source: GO:0003198

Members (12):
- SNAI1 (snail family transcriptional repressor 1)
- HEYL (hes related family bHLH transcription factor with YRPW motif like)
- RBPJ (recombination signal binding protein for immunoglobulin kappa J region)
- SMAD4 (SMAD family member 4)
- SNAI2 (snail family transcriptional repressor 2)
- TGFBR1 (transforming growth factor beta receptor 1)
- TGFBR2 (transforming growth factor beta receptor 2)
- HEY2 (hes related family bHLH transcription factor with YRPW motif 2)
- ENG (endoglin)
- FGF8 (fibroblast growth factor 8)
- NOTCH1 (notch receptor 1)
- TGFB2 (transforming growth factor beta 2)
